PMC2813875-pone.0008990.s004.xls-Genes Down HSPC-Gene Name
Homo sapiens, Enrichr library Rummagene signatures

Study: PMC2813875
Set type: gene sets mined from supplementary tables of open-access papers
Resource: https://rummagene.com/

Labelled down (368):
ABCC3, ABLIM2, ACP3, ACSBG2, ADAMTS15, ADGRD1, ADORA3, AFAP1, AFM, AHCTF1, AHSG, AIFM2, AJUBA, AKAP4, AKTIP, ALPL, AMBP, AMN1, APBB1, AQP3, AQP9, ARHGAP24, ARID3C, ARID5B, AXIN2,
B3GNT7, BAIAP2L1, BCL6, C1QA, C3AR1, C5AR1, CADM1, CALB1, CALCA, CAMK2D, CAMK4, CBX7, CCDC60, CCDC68, CCL18, CCL3, CCL3L1, CCL3L3, CD14, CD24, CD68, CD93, CDKL5, CEACAM1, CEACAM5,
CEACAM6, CEACAM7, CEBPD, CFAP300, CFD, CHD7, CLEC14A, CLEC4G, CNKSR2, COPZ2, CPD, CPEB4, CRISPLD2, CRK, CRY2, CSDC2, CSGALNACT1, CST3, CTRL, CTSB, CTSH, CXCL16, CYBB, CYP1B1, CYP27A1,
CYP8B1, CYSTM1, DGAT2, DGKH, DIP2C, DMWD, DOCK9, DPP4, DTX4, EBF1, ECHDC2, EFHD1, EGLN1, EIF4EBP2, ELAPOR1, ENAM, EVI5, EXT1, F5, FAIM2, FAM171A1, FAM3B, FAXDC2, FBXO17, FCGR2A,
FCGR2B, FCGR2C, FCGR3A, FCGR3B, FGA, FGD4, FGL2, FMN1, FNDC3B, FOLR2, FOLR3, FRMD3, FRMD4A, FYB2, GALM, GALNT13, GARRE1, GGT5, GIMAP4, GLUL, GNG11, GNGT1, GPHA2, GPR155, GPR34,
GRIP1, HABP2, HAO2, HBA1, HBA2, HBB, HBD, HEATR5A, HEY1, HHATL, HMOX1, HOGA1, HP, HPR, HRG, HSD17B2, HSF2BP, HSPB2, HVCN1, IGF2R, IGSF9B, IL13RA1, IL17RD, INA, INHBE,
IPCEF1, IRS1, ITIH2, KAT2B, KCNIP2, KCNJ2, KCNK18, KCNMB1, KCTD12, KCTD21, KIAA0513, KIAA1328, KIF5C, KLHL27, KLHL38, KLK1, KLK10, KLK13, KREMEN1, KRT23, KRT5, LANCL3, LGALS3, LHX5, LIN7A,
LONRF3, LPP, LRRN3, LSR, LTF, LYPLA2, MACROD2, MAF, MAFB, MAPK8IP1, MARCKS, MEF2A, MLXIPL, MME, MMS22L, MORC4, MPEG1, MRGPRE, MRGPRF, MRPL20, MSH4, MTSS1, MYBPH, MYO5B, NAALAD2,
NAT1, NAT2, NAV3, NBR1, NCLN, NDRG4, NFXL1, NHLRC2, NMRK2, NR3C2, NXN, OLFM1, PADI2, PATJ, PCDHB11, PCDHB12, PCSK5, PDE3B, PDE8A, PDXK, PDZRN3, PHYHIP, PI16, PKNOX2, PLCG1,
PLEKHA1, PLEKHB1, PLEKHH1, PLEKHH2, PLIN5, PLVAP, PPARG, PPFIBP2, PPP1R12B, PRB1, PRB2, PRB3, PRB4, PRG3, PRH1, PRH2, PRKCA, PRLR, PSG1, PSG3, PSG4, PSG6, PSG7, PSG8, PSG9,
PTCH1, PTPRJ, RAB30, RAB3B, RASGRF2, RASL10A, RASSF4, RBP7, REEP5, RGS4, RGS7BP, RHOU, RNASE6, RNF157, RTBDN, RTN1, S100A11, SASH1, SCN2B, SCNN1B, SCPEP1, SCRG1, SELENBP1, SELENOM, SERPINA1,
SERPINA6, SFMBT1, SGK1, SH2D4A, SHISA4, SIPA1L2, SLAMF6, SLC12A3, SLC14A1, SLC15A3, SLC16A10, SLC24A2, SLC25A18, SLC2A2, SLC34A2, SLC44A4, SLC4A1, SLC6A12, SLC7A7, SLC8A1, SMPDL3A, SNTA1, SNTB2, SNX25, SPTB,
ST14, ST6GALNAC2, ST6GALNAC3, STEAP4, SULF2, SYNE1, SYNE2, SYTL2, TAFA4, TANGO6, TBC1D8, TBC1D9, TDRD12, TDRP, TECRL, TENM1, TGFBI, TGM6, THBD, TIAM1, TIGAR, TLR4, TMEM45B, TMSB4X, TNIP3,
TNNC2, TNNT2, TOLLIP, TOM1, TOM1L2, TPCN1, TPRG1, TRIM50, TRPM3, TSHR, TSHZ2, TSPAN18, TSPO2, TSSK2, TUBA4A, UGCG, UGT2B10, UGT2B11, UGT2B15, UGT2B17, UGT2B28, UGT2B4, UGT2B7, VCAN, WARS1,
WBP1L, WBP2, WDFY3, WDR72, WIPI1, WLS, XRRA1, ZCCHC24, ZNF107, ZNF208, ZNF486, ZNF506, ZNF679, ZNF722, ZNF729, ZNF735, ZNF91, ZNF99
